Organism: Mus musculus
Source: miEAA, GO Annotations indirect mature

microRNAs (19):
mmu-let-7b-5p, mmu-miR-124-3p, mmu-miR-146a-5p, mmu-miR-146b-5p, mmu-miR-149-5p, mmu-miR-15a-5p, mmu-miR-1894-3p, mmu-miR-200a-3p, mmu-miR-23a-3p, mmu-miR-23b-3p, mmu-miR-24-3p, mmu-miR-3082-5p, mmu-miR-329-3p, mmu-miR-362-3p, mmu-miR-466f-3p, mmu-miR-466i-3p, mmu-miR-466l-3p, mmu-miR-5122, mmu-miR-700-3p

microRNA set: ventral trunk neural crest cell migration (GO:0036486)
